# pilocarpine

Organism: Rattus norvegicus
Source: DrugCentral

Targets (5):
- Chrm1 (cholinergic receptor, muscarinic 1): pKi 5.51; gpcr
- Chrm5 (cholinergic receptor, muscarinic 5): pKi 7.08; gpcr
- Chrm3 (cholinergic receptor, muscarinic 3): pKi 7.08; gpcr
- Chrm2 (cholinergic receptor, muscarinic 2): pKi 5.01; gpcr
- Chrm4 (cholinergic receptor, muscarinic 4): pKi 7.08; gpcr
